positive regulation of transcription, DNA-templated (GO:0045893)
Caenorhabditis elegans, WormEnrichr library GO Biological Process 2018

Set type: genes annotated to a Gene Ontology biological process

Genes (96):
- apr-1 (Adenomatous polyposis coli protein;Adenomatous polyposis coli protein-related protein 1)
- ast-1 (Transcription factor ast-1)
- atf-7 (Transcription factor atf-7)
- B0336.13 (Transcription initiation factor IIA small chain homolog)
- bar-1 (Beta-catenin/armadillo-related protein 1)
- blmp-1 (B lymphocyte-induced maturation protein 1 homolog)
- brc-1 (Breast cancer type 1 susceptibility protein homolog;RING-type E3 ubiquitin transferase BRCA1)
- cbp-1 (Protein cbp-1)
- ccnk-1 (Cyclin-like domain-containing protein)
- cdk-12 (Cyclin-dependent kinase 12)
- cdk-7 (Cyclin-dependent kinase 7)
- cdk-9 (putative cyclin-dependent kinase 9)
- ceh-48 (One cut domain family member)
- ceh-49 (One cut domain family member)
- cfi-1 (AT-rich interactive domain-containing protein cfi-1)
- cic-1 (Cyclin-C)
- cit-1.1 (Cyclin-T1.1)
- cit-1.2 (Cyclin-T1.2)
- crh-1 (CREB homolog crh-1)
- crtc-1 (CREB-regulated transcription coactivator 1 homolog)
- cyh-1 (Cyclin-H)
- daf-1 (Cell surface receptor daf-1)
- daf-12 (Nuclear hormone receptor HR3;Nuclear hormone receptor family member daf-12)
- daf-16 (Forkhead box protein O)
- daf-19 (RFX-like transcription factor daf-19)
- daf-4 (Cell surface receptor daf-4;Serine/threonine-protein kinase receptor;receptor protein serine/threonine kinase)
- daf-7 (Dauer larva development regulatory growth factor daf-7)
- daf-8 (Smad protein daf-8)
- dbl-1 (Protein dbl-1)
- dop-3 (Dopamine receptor 3)
- drap-1 (Transcription factor CBF/NF-Y/archaeal histone domain-containing protein)
- dro-1 (Protein Dr1)
- egl-13 (HMG box domain-containing protein;Transcription factor egl-13)
- egl-38 (Paired box protein 5 homolog)
- egl-5 (Homeobox protein egl-5)
- elt-1 (GATA-type domain-containing protein;Transcription factor elt-1)
- elt-2 (Transcription factor elt-2)
- end-1 (GATA-type domain-containing protein)
- F36F2.1 (Actin-binding Rho-activating protein)
- fax-1 (Nuclear hormone receptor family member fax-1)
- fkh-2 (Forkhead box protein fkh-2)
- glp-1 (glp-1/Notch intracellular domain)
- gtf-2A2 (Transcription initiation factor IIA subunit 2)
- ham-1 (Stork-head box protein ham-1)
- hda-1 (Histone deacetylase 1)
- his-26 (Histone H4)
- hlh-30 (Helix-loop-helix protein 30)
- hlh-34 (Helix-loop-helix 34)
- hmg-1.2 (High mobility group protein 1.2)
- hmp-2 (Armadillo/beta-catenin-like repeat protein;Beta-catenin-like protein hmp-2)
- hsf-1 (Heat shock transcription factor hsf-1)
- isw-1 (Chromatin-remodeling complex ATPase chain isw-1)
- lag-1 (Suppressor of hairless protein homolog)
- ldb-1 (LIM domain-binding protein 1;LIM interaction domain-containing protein)
- let-355 (RNA helicase)
- lex-1 (Tat-binding homolog 7)
- lim-6 (LIM/homeobox protein lim-6)
- lin-39 (Homeobox protein lin-39)
- lsy-12 (Histone acetyltransferase lsy-12)
- mec-3 (Mechanosensory protein 3)
- mef-2 (MEF2 transcription factor homolog)
- mrg-1 (Mortality factor related protein 1)
- myrf-1 (Myelin regulatory factor homolog 1, N-terminal)
- myrf-2 (Myelin regulatory factor homolog 2, N-terminal)
- mys-1 (Histone acetyltransferase Tip60 homolog)
- mys-2 (Histone acetyltransferase)
- mys-4 (Histone acetyltransferase)
- nfi-1 (Nuclear factor I family protein)
- nhr-80 (Nuclear hormone receptor family member nhr-80)
- nhr-85 (Nuclear hormone receptor family member nhr-85)
- pha-4 (Defective pharyngeal development protein 4)
- pmk-1 (Mitogen-activated protein kinase pmk-1)
- pros-1 (Homeobox protein prospero homolog 1)
- rhgf-2 (DH domain-containing protein)
- sam-10 (Single-stranded DNA-binding protein homolog sam-10)
- sbp-1 (Processed sterol regulatory element binding protein sbp-1)
- sea-1 (T-box transcription factor 18)
- sel-8 (Protein lag-3)
- sex-1 (Steroid hormone receptor family member cnr14)
- sig-7 (Peptidyl-prolyl cis-trans isomerase sig-7)
- skp-1 (mammalian SKIP (Ski interacting protein) homolog)
- sptf-3 (Specificity protein transcription factor 3)
- tag-243 (Costars domain-containing protein)
- tax-2 (Cyclic nucleotide-binding domain-containing protein)
- tax-4 (Cyclic nucleotide-gated channel)
- tbx-35 (T-box transcription factor tbx-35)
- thoc-5 (THO complex subunit 5)
- toe-1 (HEAT repeat-containing protein 1 homolog)
- ttx-1 (Homeobox protein ttx-1)
- ttx-3 (LIM/homeobox protein ttx-3)
- unc-3 (Transcription factor unc-3)
- unc-86 (Transcription factor unc-86)
- wrm-1 (Armadillo repeat-containing protein wrm-1)
- Y56A3A.28 (C2H2-type domain-containing protein)
- yap-1 (Yes-associated protein homolog 1)
- ZK973.9 (SS18 N-terminal domain-containing protein)
